Gene list: synaptic transmission, glutamatergic (GO:0035249)
Species: Caenorhabditis elegans
Database: WormEnrichr library GO Biological Process GeneRIF Predicted zscore
Set type: genes predicted for the term from their co-expression with genes already linked to it

Genes (200):
abts-3, acr-12, acr-2, acy-2, apt-9, arcp-1, arrd-17, B0563.6, C06E7.2, C26D10.6, C29H12.6, C34B4.3, cab-1, cah-2, cah-6, cal-4, cat-1, ccb-1, cdka-1, cest-19, cha-1, cka-2, ckr-1, clh-2, cpna-5,
cutl-15, daf-37, dgk-5, DH11.5, dop-2, dop-3, dop-5, drn-1, egl-21, egl-47, exp-2, F07A5.4, F10E7.9, F20D6.8, F25E5.16, F28E10.1, F32B5.7, F44G4.7, F46B6.9, F46C5.2, F54G2.1, F57C7.4, flp-1, flp-27, flp-34,
flp-9, frm-8, frpr-16, frpr-2, gar-2, gbb-2, gcy-8, glc-3, glr-5, gpr-158, H01G02.3, H10D18.5, H10E21.5, ida-1, ilcr-1, inpp-1, irk-1, jip-1, jnk-1, K02F2.5, K09E4.4, kcnl-1, kcnl-3, kcnl-4, kin-1,
kvs-1, kvs-2, lgc-38, lgc-39, lgc-4, lgc-56, lgc-57, lgc-58, lge-1, lim-4, lim-9, lron-5, lron-6, madd-4, marc-5, mec-1, mec-17, mec-18, mec-2, mec-3, mec-7, mec-9, mfsd-6, mps-1, ncs-5,
ncx-4, nep-21, nhr-1, nlp-13, nlp-18, nlp-21, nlp-50, nlp-99, npr-16, npr-18, npr-2, npr-27, npr-29, npr-3, npr-7, nrsn-1, nrx-1, nssp-30, nssp-52, nssp-60, nssp-70, pde-1, pde-4, pdf-1, pdl-1,
pgal-1, pghm-1, pll-1, prhg-1, qui-1, R02D5.6, R13H7.2, rab-3, rbf-1, rga-6, rgs-3, rgs-6, sad-1, sbt-1, seb-3, ser-2, ser-7, shk-1, sipa-1, snet-1, sng-1, snn-1, snt-4, snt-7, sphr-1,
sre-23, srsy-2, ssr-2, sto-2, sto-6, sue-1, syd-1, T06F4.1, T06G6.3, T10G3.8, T12A7.2, T27A10.2, T28D6.4, T28D6.5, tag-180, tbc-8, tmem-132, tpan-1, trk-1, tsp-7, twk-17, twk-43, tyra-2, tyra-3, ubc-17,
unc-1, unc-10, unc-17, unc-18, unc-25, unc-4, unc-41, unc-43, unc-46, unc-47, unc-58, unc-79, unc-80, unc-9, VM106R.1, W05H12.1, xbx-9, Y106G6G.2, Y67A10A.7, Y6B3B.7, Y73F8A.5, ZC581.9, ZK265.7, ZK54.3, znf-474
